Gene list: lower extremity joint dislocation
Species: Homo sapiens
Database: Harmonizome dataset HPO Gene-Disease Associations
Description: Displacement or malalignment of one or more joints in the lower extremity (leg). (Human Phenotype Ontology, HP_0030311)
Link: http://compbio.charite.de/hpoweb/showterm?id=HP:0030311
Set type: phenotype
Association: gene-phenotype associations by mapping disease genes to disease phenotypes
Measurement: association by data aggregation

Genes (95):
- PUF60 (poly(U) binding splicing factor 60)
- GLI3 (GLI family zinc finger 3)
- ALDH18A1 (aldehyde dehydrogenase 18 family member A1)
- ARNT2 (aryl hydrocarbon receptor nuclear translocator 2)
- UBE3B (ubiquitin protein ligase E3B)
- COLEC11 (collectin subfamily member 11)
- NSDHL (NAD(P) dependent 3-beta-hydroxysteroid dehydrogenase NSDHL)
- HSPG2 (heparan sulfate proteoglycan 2)
- RYR1 (ryanodine receptor 1)
- C12orf57 (chromosome 12 open reading frame 57)
- HOXA11 (homeobox A11)
- TBX4 (T-box transcription factor 4)
- B3GAT3 (beta-1,3-glucuronyltransferase 3)
- GNPTAB (N-acetylglucosamine-1-phosphate transferase subunits alpha and beta)
- CHRM3 (cholinergic receptor muscarinic 3)
- TPM3 (tropomyosin 3)
- COL6A3 (collagen type VI alpha 3 chain)
- SOX9 (SRY-box transcription factor 9)
- COL1A2 (collagen type I alpha 2 chain)
- GSC (goosecoid homeobox)
- THRA (thyroid hormone receptor alpha)
- EBP (EBP cholestenol delta-isomerase)
- PORCN (porcupine O-acyltransferase)
- TPM2 (tropomyosin 2)
- KANSL1 (KAT8 regulatory NSL complex subunit 1)
- LIMK1 (LIM domain kinase 1)
- BAZ1B (bromodomain adjacent to zinc finger domain 1B)
- RECQL4 (RecQ like helicase 4)
- GDF5 (growth differentiation factor 5)
- COL6A1 (collagen type VI alpha 1 chain)
- XYLT1 (xylosyltransferase 1)
- MYH3 (myosin heavy chain 3)
- KAT6B (lysine acetyltransferase 6B)
- NOTCH2 (notch receptor 2)
- B3GALT6 (beta-1,3-galactosyltransferase 6)
- ARVCF (ARVCF delta catenin family member)
- DHCR7 (7-dehydrocholesterol reductase)
- RNU4ATAC (RNA, U4atac small nuclear)
- GLRA1 (glycine receptor alpha 1)
- FBN2 (fibrillin 2)
- ZC4H2 (zinc finger C4H2-type containing)
- CUL7 (cullin 7)
- ATP6V0A2 (ATPase H+ transporting V0 subunit a2)
- PYCR1 (pyrroline-5-carboxylate reductase 1)
- SLC35A3 (solute carrier family 35 member A3)
- TBX1 (T-box transcription factor 1)
- SF3B4 (splicing factor 3b subunit 4)
- EYA1 (EYA transcriptional coactivator and phosphatase 1)
- LMX1B (LIM homeobox transcription factor 1 beta)
- CLIP2 (CAP-Gly domain containing linker protein 2)
- CHST3 (carbohydrate sulfotransferase 3)
- MYH8 (myosin heavy chain 8)
- ATR (ATR checkpoint kinase)
- ACTA1 (actin alpha 1, skeletal muscle)
- UFD1 (ubiquitin recognition factor in ER associated degradation 1)
- COL2A1 (collagen type II alpha 1 chain)
- CANT1 (calcium activated nucleotidase 1)
- KMT2D (lysine methyltransferase 2D)
- CHRNG (cholinergic receptor nicotinic gamma subunit)
- TBL2 (transducin beta like 2)
- FIG4 (FIG4 phosphoinositide 5-phosphatase)
- EIF2AK3 (eukaryotic translation initiation factor 2 alpha kinase 3)
- SELENON (selenoprotein N)
- SMOC1 (SPARC related modular calcium binding 1)
- COL1A1 (collagen type I alpha 1 chain)
- KIF22 (kinesin family member 22)
- FLNB (filamin B)
- OCRL (OCRL inositol polyphosphate-5-phosphatase)
- WNT7A (Wnt family member 7A)
- POMT2 (protein O-mannosyltransferase 2)
- GJA1 (gap junction protein alpha 1)
- EXOSC3 (exosome component 3)
- FLNA (filamin A)
- ERCC1 (ERCC excision repair 1, endonuclease non-catalytic subunit)
- RBM8A (RNA binding motif protein 8A)
- COMT (catechol-O-methyltransferase)
- DHODH (dihydroorotate dehydrogenase (quinone))
- CD96 (CD96 molecule)
- BPNT2 (3'(2'), 5'-bisphosphate nucleotidase 2)
- GP1BB (glycoprotein Ib platelet subunit beta)
- RFC2 (replication factor C subunit 2)
- GTF2IRD1 (GTF2I repeat domain containing 1)
- GTF2I (general transcription factor IIi)
- PIEZO2 (piezo type mechanosensitive ion channel component 2)
- DDR2 (discoidin domain receptor tyrosine kinase 2)
- CREBBP (CREB binding lysine acetyltransferase)
- MBTPS2 (membrane bound transcription factor peptidase, site 2)
- SHROOM4 (shroom family member 4)
- MKKS (MKKS centrosomal shuttling protein)
- EIF4A3 (eukaryotic translation initiation factor 4A3)
- HIRA (histone cell cycle regulator)
- COL6A2 (collagen type VI alpha 2 chain)
- OFD1 (OFD1 centriole and centriolar satellite protein)
- ZNF469 (zinc finger protein 469)
- ELN (elastin)
